Organism: Xenopus laevis
Source: singleCellBase
Tissue: Skin

Markers, PMID 31097661 (1):
slc4a1.L

Cell type: Ionocytes, Skin
Subtypes: Alpha ionocytes
Papers: Identification of a regeneration-organizing cell in the Xenopus tail
